Organism: Homo sapiens
Source: Harmonizome dataset GO Biological Process Annotations 2025
Set type: biological process
Association: gene-biological process associations from curated gene annotations
Measurement: association by literature curation

Genes (46):
TNFRSF1B HES6 WNT3 PRUNE1 HMGB2 CX3CL1 GBX1 NSUN5 PER2 GBX2 IL1B S100A10 HES3 HES7 BHLHE40 ASCL2 BMAL1 ASCL1 LEF1 NKX6-2 TENM4 HELT HLTF HES5 SCO2
SIRT2 YAP1 KIF14 PTPRZ1 HEY2 YTHDF2 BHLHE41 PTN DOCK7 CTNNB1 ANXA2 LOC102724023 HEYL ELAPOR2 HES2 HEY1 DLL1 LGI4 CX3CR1 ZPR1 FXR1

Set: regulation of nervous system development
Any process that modulates the frequency, rate or extent of nervous system development, the origin and formation of nervous tissue. (Gene Ontology, GO_0051960)
Link: http://amigo.geneontology.org/amigo/term/GO:0051960
